Organism: Macaca mulatta
Source: Gene Ontology annotations
Aspect: biological process
Evidence codes: IEA electronic annotation; ISS sequence or structural similarity

Genes annotated directly (1):
- CLEC7A (C-type lectin domain containing 7A): involved in, ISS

Genes annotated directly: involved in, IEA (5):
- NLRP10 (NLR family pyrin domain containing 10)
- CLEC6A (C-type lectin domain containing 6A)
- IL23A (interleukin 23 subunit alpha)
- CARD9 (caspase recruitment domain family member 9)
- PRKCQ (protein kinase C theta)

Further genes annotated to more specific terms (5):
NXPE3, OPA1, MALT1, BRD2, EP300

GO term: positive regulation of T-helper 17 type immune response
Any process that activates or increases the frequency, rate or extent of T-helper 17 type immune response.
Identifier: GO:2000318
Synonyms: positive regulation of Th17 immune response
Parent terms: is a positive regulation of adaptive immune response based on somatic recombination of immune receptors built from immunoglobulin superfamily domains; is a regulation of T-helper 17 type immune response
Regulates: positively regulates T-helper 17 type immune response
Child terms with annotated genes: positive regulation of T-helper 17 cell differentiation (6)
